GO term: eukaryotic translation initiation factor 2alpha kinase activity
Species: Danio rerio
Database: Gene Ontology annotations
Description: Catalysis of the reaction: ATP + [eukaryotic translation initiation factor 2 alpha subunit] = ADP + [eukaryotic translation initiation factor 2 alpha subunit] phosphate.
Identifier: GO:0004694
Parent terms: is a protein serine/threonine kinase activity
Aspect: molecular function
Evidence codes: IEA electronic annotation

Genes annotated directly (1):
- eif2ak4 (eukaryotic translation initiation factor 2 alpha kinase 4): enables, IEA
